Organism: Sus scrofa
Source: Gene Ontology annotations
Aspect: biological process
Evidence codes: IBA biological aspect of ancestor; IEA electronic annotation

Genes annotated directly (2):
- TNFRSF12A (TNF receptor superfamily member 12A): involved in, IBA; IEA
- G0S2 (G0/G1 switch 2): involved in, IBA; IEA

Genes annotated directly: involved in, IEA (13):
- AGT (angiotensinogen)
- AGTR2 (angiotensin II receptor type 2)
- CYLD (CYLD lysine 63 deubiquitinase)
- FADD (Fas associated via death domain)
- PAK2 (p21 (RAC1) activated kinase 2)
- PML (PML nuclear body scaffold)
- POU2F2 (POU class 2 homeobox 2)
- RIPK1 (receptor interacting serine/threonine kinase 1)
- TLR4 (toll like receptor 4)
- TLR6 (toll like receptor 6)
- TNFSF12 (TNF superfamily member 12)
- TRAF2 (TNF receptor associated factor 2)
- WWOX (WW domain containing oxidoreductase)

Genes annotated directly: involved in, IBA (8):
- BCL2L14 (BCL2 like 14)
- BID (BH3 interacting domain death agonist)
- CD40LG (CD40 ligand)
- FASLG (Fas ligand)
- LTA (lymphotoxin alpha)
- LTB (lymphotoxin beta)
- TNF (tumor necrosis factor)
- TNFSF11 (TNF superfamily member 11)

Further genes annotated to more specific terms (5):
- ATF3 (activating transcription factor 3)
- HTRA2 (HtrA serine peptidase 2)
- INHBA (inhibin subunit beta A)
- THBS1 (thrombospondin 1)
- SFRP1 (secreted frizzled related protein 1)

GO term: positive regulation of extrinsic apoptotic signaling pathway
Any process that activates or increases the frequency, rate or extent of extrinsic apoptotic signaling pathway.
Identifier: GO:2001238
Synonyms: positive regulation of extrinsic apoptotic signalling pathway
Parent terms: is a positive regulation of apoptotic signaling pathway; is a regulation of extrinsic apoptotic signaling pathway
Regulates: positively regulates extrinsic apoptotic signaling pathway
Child terms with annotated genes: positive regulation of extrinsic apoptotic signaling pathway via death domain receptors (3); positive regulation of extrinsic apoptotic signaling pathway in absence of ligand (2)
